# corneocyte desquamation

Organism: Bos taurus
Source: Gene Ontology annotations
Aspect: biological process
Evidence codes: IEA electronic annotation

The delamination process that results in the shedding of a corneocyte from the surface of the epidermis.

Genes annotated directly (1):
- ABCA12 (ATP binding cassette subfamily A member 12): involved in, IEA

Identifier: GO:0003336
Synonyms: epidermal desquamation
Parent terms: is a delamination; part of corneocyte development
